leukotriene-B4 20-monooxygenase activity
Mus musculus, Gene Ontology annotations

Catalysis of the reaction: leukotriene B4 + O2 + reduced [NADPH-hemoprotein reductase] = 20-hydroxy-leukotriene B4 + H+ + H2O + oxidized [NADPH-hemoprotein reductase].

Identifier: GO:0050051
Parent terms: is a oxidoreductase activity, acting on paired donors, with incorporation or reduction of molecular oxygen, reduced flavin or flavoprotein as one donor, and incorporation of one atom of oxygen
Aspect: molecular function
Evidence codes: IBA biological aspect of ancestor; IEA electronic annotation; ISO sequence orthology

Genes annotated directly (3):
- Cyp4f40 (cytochrome P450, family 4, subfamily f, polypeptide 40): enables, IBA; ISO
- Cyp4f14 (cytochrome P450, family 4, subfamily f, polypeptide 14): enables, IEA; IBA; ISO
- Cyp4f18 (cytochrome P450, family 4, subfamily f, polypeptide 18): enables, IBA; ISO

Genes annotated directly: enables, ISO (9):
- Cyp4a12a (cytochrome P450, family 4, subfamily a, polypeptide 12a)
- Cyp4a14 (cytochrome P450, family 4, subfamily a, polypeptide 14)
- Cyp4a10 (cytochrome P450, family 4, subfamily a, polypeptide 10)
- Cyp4a30b (cytochrome P450, family 4, subfamily a, polypeptide 30b)
- Cyp4a31 (cytochrome P450, family 4, subfamily a, polypeptide 31)
- Cyp4a12b (cytochrome P450, family 4, subfamily a, polypeptide 12B)
- Cyp4a29 (cytochrome P450, family 4, subfamily a, polypeptide 29)
- Cyp4a32 (cytochrome P450, family 4, subfamily a, polypeptide 32)
- Cyp4f15 (cytochrome P450, family 4, subfamily f, polypeptide 15)
